Organism: Rattus norvegicus
Source: Alliance of Genome Resources disease annotations
Evidence codes: IEA electronic annotation

Associated genes (2):
- Hycc1 (hyccin PI4KA lipid kinase complex subunit 1): implicated via orthology, IEA based on HYCC1 (Hsa), Hyccin (Dme)
- Hycc2 (hyccin PI4KA lipid kinase complex subunit 2): implicated via orthology, IEA based on Hyccin (Dme)

Disease: hypomyelinating leukodystrophy 5
A hypomyelinating leukodystrophy characterized by autosomal recessive inheritance of congenital cataract, progressive neurologic impairment, and diffuse myelin deficiency that has material basis in homozygous mutation in the FAM126A gene on chromosome 7p15.
Identifier: DOID:0060793
Synonyms: HLD5; HYCC1-RELATED CONDITION; hypomyelination and congenital cataract; hypomyelination and congenital cataract: HCC; hypomyelination-congenital cataract syndrome
Parent terms: is a autosomal recessive disease; is a hypomyelinating leukodystrophy; is a cataract
